Compounds and their targets, Probes & Drugs
Organism: Homo sapiens

PC786: L (inhibitor; drug target)
PD193675: L3 (inhibitor; covalent)
PD193676: L3 (inhibitor; covalent)
PD193678: L3 (inhibitor; covalent)
PD195583: L3 (inhibitor; covalent)
WAY-353802: L3MBTL1 (biochemical pActivity 4.4)
WAY-304529: L3MBTL1 (biochemical pActivity 4.4)
Crenulatin: L3MBTL1 (biochemical pActivity 4.4)
WAY-359279: L3MBTL1 (biochemical pActivity 4.4); GAA (biochemical pActivity 5.2); HPGD (biochemical pActivity 6.2)
N-(Adamantylcarbonyl)pyrrolidine: L3MBTL1 (biochemical pActivity 4.4); HSD11B1 (cellular pActivity 6.3)
PD229043: L3MBTL1 (biochemical pActivity 4.4); LMNA (biochemical pActivity 5.8); SMN1 (biochemical pActivity 6.5)
WAY-380536: L3MBTL1 (biochemical pActivity 4.4); SMN1 (biochemical pActivity 5.9)
MANNITOL: L3MBTL1 (biochemical pActivity 4.45); LMNA (biochemical pActivity 4.45)
VITEXIN: L3MBTL1 (biochemical pActivity 4.5)
WAY-652773: L3MBTL1 (biochemical pActivity 4.55)
MMV676411: L3MBTL1 (biochemical pActivity 4.55); MITF (cellular pActivity 4.85)
PD120753: L3MBTL1 (biochemical pActivity 4.6)
PD148452: L3MBTL1 (biochemical pActivity 4.6)
LNS-8801: L3MBTL1 (biochemical pActivity 4.7)
PD158530: L3MBTL1 (biochemical pActivity 4.7); MAPT (biochemical pActivity 4.5); FBA (biochemical pActivity 4.65)
PD120563: L3MBTL1 (biochemical pActivity 4.85)
ML085 Analog: L3MBTL1 (biochemical pActivity 4.85); ALPG (biochemical pActivity 5.25); ALPL (biochemical pActivity 4.75)
E1001: L3MBTL1 (biochemical pActivity 4.85); CHRM1 (biochemical pActivity 6.45)
PD145087: L3MBTL1 (biochemical pActivity 4.9)
ML112 Analog: L3MBTL1 (biochemical pActivity 4.95); ALDH1A1 (biochemical pActivity 4.7)
WAY-272327: L3MBTL1 (biochemical pActivity 5.0)
PD119888: L3MBTL1 (biochemical pActivity 5.0); CCR8 (cellular pActivity 5.51); CCR1 (cellular pActivity 5.3)
CL-240804: L3MBTL1 (biochemical pActivity 5.0); GAA (biochemical pActivity 6.05)
ML139: L3MBTL1 (biochemical pActivity 5.0); OPRK1 (biochemical pActivity 6.96)
PD225900: L3MBTL1 (biochemical pActivity 5.05); IMPA1 (biochemical pActivity 6.45); AMPC (biochemical pActivity 4.2)
UNC 669: L3MBTL1 (biochemical pActivity 5.14; cellular pActivity 5.1); L3MBTL3 (biochemical pActivity 5.33); L3MBTL4 (biochemical pActivity 4.16)
PD226992: L3MBTL1 (biochemical pActivity 5.2); AMPC (biochemical pActivity 4.55); ALDH1A1 (biochemical pActivity 4.4)
Tris(2-ethylhexyl) phosphate: L3MBTL1 (biochemical pActivity 5.2); CYP3A4 (biochemical pActivity 4.8)
WAY-305082: L3MBTL1 (biochemical pActivity 5.25)
WAY-628644: L3MBTL1 (biochemical pActivity 5.35)
PD228627: L3MBTL1 (biochemical pActivity 5.35); AMPC (biochemical pActivity 5.3); RORC (biochemical pActivity 6.05)
PD226256: L3MBTL1 (biochemical pActivity 5.4)
PD228881: L3MBTL1 (biochemical pActivity 5.4)
PD006537: L3MBTL1 (biochemical pActivity 5.4); ALDH1A1 (biochemical pActivity 4.6)
PD232508: L3MBTL1 (biochemical pActivity 5.4); KMT2A (biochemical pActivity 5.1); MEN1 (biochemical pActivity 5.1)
